Organism: Rattus norvegicus
Source: Alliance of Genome Resources disease annotations
Evidence codes: IEA electronic annotation

Associated genes (2):
- Fut2 (fucosyltransferase 2): implicated via orthology, IEA based on FUT2 (Hsa)
- Tlr3 (toll-like receptor 3): marker via orthology, IEA based on TLR3 (Hsa)

Disease: critical COVID-19
A COVID-19 that is characterized by the criteria for acute respiratory distress syndrome (ARDS), sepsis, septic shock, or other conditions that would normally require the provision of life sustaining therapies such as mechanical ventilation (invasive or non-invasive) or vasopressor therapy.
Identifier: DOID:0081012
Synonyms: critical COVID19; critical SARS-CoV-2 infection
Parent terms: is a COVID-19
